Lepilemur leucopus: curated Gene Ontology annotations
Source: UniProt-GOA
Evidence codes: ISS sequence or structural similarity

mitochondrial inner membrane (cellular component, GO:0005743)
- MT-CYB (Cytochrome b): located in, ISS
